PD092234
Homo sapiens, Probes & Drugs

Targets (5):
- ADRA1A (adrenoceptor alpha 1A): cellular pActivity 7.76
- DRD2 (dopamine receptor D2): cellular pActivity 8.3
- HTR1A (5-hydroxytryptamine receptor 1A): biochemical pActivity 8.11
- HTR2A (5-hydroxytryptamine receptor 2A): cellular pActivity 9.17
- KCNH2 (potassium voltage-gated channel subfamily H member 2): cellular pActivity 6.7
